Disease: open-angle glaucoma
Species: Homo sapiens
Database: Alliance of Genome Resources disease annotations
Description: A glaucoma characterized by optic nerve damage resulting in progressive loss of visual field and increased pressure in the eye due to trabecular blockage.
Identifier: DOID:1067
Synonyms: compensated glaucoma; compensative glaucoma; glaucoma simplex; Open Angle Glaucomas; simple glaucoma; wide-angle glaucoma
Parent terms: is a glaucoma
Child terms with annotated genes: pigment dispersion syndrome (2); primary open angle glaucoma (38); hydrophthalmos (4); low tension glaucoma (15)
Evidence codes: IAGP association of genotype and phenotype; IEA electronic annotation; IEP expression pattern

Associated genes (15):
- GMDS (GDP-mannose 4,6-dehydratase): implicated, IAGP PMID:25173105
- MTHFR (methylenetetrahydrofolate reductase): implicated, IAGP PMID:15808177
- TNF (tumor necrosis factor): implicated, IAGP PMID:20357201
- IL2 (interleukin 2): marker, IEP PMID:21834929
- APOC3 (apolipoprotein C3): marker, IEP PMID:23860758
- AFAP1 (actin filament associated protein 1): implicated, IAGP PMID:25173105
- APOE (apolipoprotein E): implicated, IAGP PMID:16110302
- ADRB2 (adrenoceptor beta 2): implicated, IAGP PMID:16785856
- MEIS2 (Meis homeobox 2): implicated, IAGP PMID:29452408
- PON1 (paraoxonase 1): implicated, IAGP PMID:16411107
- OPTN (optineurin): implicated, IAGP PMID:11834836; IAGP PMID:14627677
- TAP1 (transporter 1, ATP binding cassette subfamily B member): implicated, IAGP PMID:15887980
- MYOC (myocilin): implicated, IAGP PMID:12860809 | implicated via orthology, IEA based on Myoc (Mmu)
- IL10 (interleukin 10): marker, IEP PMID:23788371
- CDKN2B (cyclin dependent kinase inhibitor 2B): implicated, IAGP PMID:22840486

Shown not to apply (2):
- OPTN : not implicated, IAGP PMID:19096531; IAGP PMID:16020311
- MTHFR : not implicated, IAGP PMID:17558844

Further genes annotated to more specific terms (43):
- SLC1A1 (solute carrier family 1 member 1)
- COL6A3 (collagen type VI alpha 3 chain)
- COL18A1 (collagen type XVIII alpha 1 chain)
- WDR36 (WD repeat domain 36)
- MMP1 (matrix metallopeptidase 1)
- EDN1 (endothelin 1)
- LOXL1 (lysyl oxidase like 1)
- CAV1 (caveolin 1)
- SLC1A3 (solute carrier family 1 member 3)
- TP53 (tumor protein p53)
- TYR (tyrosinase)
- ADRB1 (adrenoceptor beta 1)
- CDKN1A (cyclin dependent kinase inhibitor 1A)
- OPA1 (OPA1 mitochondrial dynamin like GTPase)
- GSTM1 (glutathione S-transferase mu 1)
- SOD2 (superoxide dismutase 2)
- HSPD1 (heat shock protein family D (Hsp60) member 1)
- GUCY1A1 (guanylate cyclase 1 soluble subunit alpha 1)
- NTM (neurotrimin)
- ADIPOQ (adiponectin, C1Q and collagen domain containing)
- EFEMP1 (EGF-like fibulin extracellular matrix protein 1)
- NTF4 (neurotrophin 4)
- GSTT1 (glutathione S-transferase theta 1)
- ASB10 (ankyrin repeat and SOCS box containing 10)
- CAV2 (caveolin 2)
- SOD1 (superoxide dismutase 1)
- GLUL (glutamate-ammonia ligase)
- FOXC1 (forkhead box C1)
- TLR4 (toll like receptor 4)
- CYP1B1 (cytochrome P450 family 1 subfamily B member 1)
- GPNMB (glycoprotein nmb)
- OGG1 (8-oxoguanine DNA glycosylase)
- PAX6 (paired box 6)
- LRP2 (LDL receptor related protein 2)
- THBS1 (thrombospondin 1)
- ACVR1 (activin A receptor type 1)
- ELN (elastin)
- MBL2 (mannose binding lectin 2)
- LAMB2 (laminin subunit beta 2)
- NOS3 (nitric oxide synthase 3)
- BDNF (brain derived neurotrophic factor)
- ESR2 (estrogen receptor 2)
- CRP (C-reactive protein)
